microRNA set: Fatty Liver
Species: Mus musculus
Database: miEAA, miRWalk Diseases mature

microRNAs (1):
- mmu-miR-122-5p
